microRNA set: Iqcg
Species: Mus musculus
Database: miEAA, miRTarBase mature

microRNAs (3):
mmu-miR-1195, mmu-miR-3089-5p, mmu-miR-665-3p
